# hepatopulmonary syndrome

Organism: Homo sapiens
Source: Harmonizome dataset DISEASES Text-mining Gene-Disease Association Evidence Scores
Set type: disease
Association: gene-disease associations from automated text-mining of biomedical literature
Measurement: association by text-mining

Genes (50):
ALB, EDNRB, NOS3, EDN1, DSTN, TARM1, HMOX1, SLC35B4, NOS2, GET4, MPG, SMOX, TALDO1, TNF, CX3CR1, PAOX, DAO, GJA4, DNM2, AKT1, SST, TIE1, PRRC2A, GOT1, HMOX2,
ALPG, ALPP, ALPL, F2, GOT2, VWF, BLOC1S3, GBA1, VIP, EDNRA, VEGFA, CX3CL1, CAV3, OPTN, ANXA1, BMPR2, COX5A, TLR2, SOD2, ANXA2, PXN, HGF, TYRO3, NOX4, CDH5
